# Otx2 (orthodenticle homeobox 2)

Organism: Mus musculus
Source: TransmiR v3, ChIP-seq

Level 1: binding at a predicted promoter (169):
mmu-let-7e mmu-mir-101c mmu-mir-106a mmu-mir-1190 mmu-mir-1192 mmu-mir-12191 mmu-mir-12192 mmu-mir-12201 mmu-mir-12202 mmu-mir-12206 mmu-mir-124-3 mmu-mir-1247 mmu-mir-124b mmu-mir-125a mmu-mir-125b-1 mmu-mir-126a mmu-mir-132 mmu-mir-135b mmu-mir-138-1 mmu-mir-138-2 mmu-mir-182 mmu-mir-183 mmu-mir-1839 mmu-mir-186 mmu-mir-1893
mmu-mir-1894 mmu-mir-18b mmu-mir-1905 mmu-mir-1906-1 mmu-mir-1933 mmu-mir-1942 mmu-mir-1945 mmu-mir-1946b mmu-mir-1955 mmu-mir-1956 mmu-mir-195a mmu-mir-1982 mmu-mir-199a-2 mmu-mir-19b-2 mmu-mir-204 mmu-mir-208b mmu-mir-20b mmu-mir-212 mmu-mir-214 mmu-mir-219a-1 mmu-mir-21a mmu-mir-26a-1 mmu-mir-26b mmu-mir-3063 mmu-mir-3065
mmu-mir-3075 mmu-mir-3083 mmu-mir-3084-2 mmu-mir-3086 mmu-mir-3091 mmu-mir-3097 mmu-mir-3098 mmu-mir-3099 mmu-mir-3108 mmu-mir-330 mmu-mir-342 mmu-mir-343 mmu-mir-3473b mmu-mir-3473d mmu-mir-350 mmu-mir-3620 mmu-mir-363 mmu-mir-3965 mmu-mir-3967 mmu-mir-3968 mmu-mir-449a mmu-mir-449b mmu-mir-449c mmu-mir-455 mmu-mir-483
mmu-mir-497a mmu-mir-5112 mmu-mir-5113 mmu-mir-5119 mmu-mir-5124a mmu-mir-5128 mmu-mir-5135 mmu-mir-5618 mmu-mir-5620 mmu-mir-6236 mmu-mir-6347 mmu-mir-6349 mmu-mir-6352 mmu-mir-6374 mmu-mir-6376 mmu-mir-6380 mmu-mir-6394 mmu-mir-6402 mmu-mir-6409 mmu-mir-6413 mmu-mir-6516 mmu-mir-6537 mmu-mir-6546 mmu-mir-672 mmu-mir-674
mmu-mir-6769b mmu-mir-682 mmu-mir-6896 mmu-mir-6900 mmu-mir-6909 mmu-mir-6917 mmu-mir-692-2 mmu-mir-6924 mmu-mir-6927 mmu-mir-6928 mmu-mir-6932 mmu-mir-6935 mmu-mir-6938 mmu-mir-6940 mmu-mir-6948 mmu-mir-6953 mmu-mir-6956 mmu-mir-6962 mmu-mir-6963 mmu-mir-6977 mmu-mir-6990 mmu-mir-7002 mmu-mir-7003 mmu-mir-7005 mmu-mir-7008
mmu-mir-701 mmu-mir-7014 mmu-mir-7019 mmu-mir-7027 mmu-mir-7031 mmu-mir-7039 mmu-mir-7040 mmu-mir-7055 mmu-mir-7059 mmu-mir-706 mmu-mir-7060 mmu-mir-707 mmu-mir-708 mmu-mir-7118 mmu-mir-713 mmu-mir-7216 mmu-mir-7219 mmu-mir-7223 mmu-mir-7226 mmu-mir-7227 mmu-mir-7229 mmu-mir-7235 mmu-mir-7655 mmu-mir-7663 mmu-mir-7671
mmu-mir-7673 mmu-mir-7679 mmu-mir-7687 mmu-mir-770 mmu-mir-7b mmu-mir-804 mmu-mir-8091 mmu-mir-8107 mmu-mir-8110 mmu-mir-8115 mmu-mir-8120 mmu-mir-873a mmu-mir-876 mmu-mir-9-2 mmu-mir-9-3 mmu-mir-92a-2 mmu-mir-96 mmu-mir-99b mmu-mir-9b-1

Level 2: binding at a promoter supported by high-throughput data (158):
mmu-mir-546, mmu-mir-6984, mmu-mir-1947, mmu-mir-3064, mmu-mir-542, mmu-mir-709, mmu-mir-291a, mmu-mir-5623, mmu-mir-7237, mmu-mir-6997, mmu-mir-5123, mmu-mir-7009, mmu-mir-3102, mmu-mir-3077, mmu-mir-6952, mmu-mir-450b, mmu-mir-7220, mmu-mir-6992, mmu-mir-7668, mmu-mir-367, mmu-mir-7646, mmu-mir-6241, mmu-mir-5121, mmu-mir-100, mmu-mir-7016,
mmu-mir-191, mmu-mir-6898, mmu-mir-3062, mmu-mir-5621, mmu-mir-6911, mmu-mir-7669, mmu-mir-30d, mmu-mir-6930, mmu-mir-339, mmu-let-7f-2, mmu-mir-6988, mmu-mir-27a, mmu-mir-3473g, mmu-mir-1898, mmu-mir-28a, mmu-mir-760, mmu-mir-1931, mmu-mir-302d, mmu-mir-7045, mmu-mir-98, mmu-mir-7243, mmu-mir-5114, mmu-mir-3095, mmu-mir-598, mmu-mir-5125,
mmu-mir-3535, mmu-mir-6970, mmu-mir-15a, mmu-mir-7225, mmu-mir-8100, mmu-mir-130a, mmu-mir-7073, mmu-mir-30e, mmu-mir-7063, mmu-mir-5617, mmu-mir-1843a, mmu-mir-24-2, mmu-mir-8114, mmu-mir-7052, mmu-mir-26a-2, mmu-mir-6925, mmu-mir-219c, mmu-mir-33, mmu-mir-30c-1, mmu-mir-219b, mmu-mir-6910, mmu-mir-7214, mmu-mir-1291, mmu-mir-1981, mmu-mir-7028,
mmu-mir-503, mmu-mir-719, mmu-mir-6971, mmu-mir-7054, mmu-mir-3101, mmu-mir-23a, mmu-mir-7659, mmu-mir-6982, mmu-mir-8098, mmu-mir-6392, mmu-mir-6541, mmu-mir-5133, mmu-mir-6905, mmu-mir-6937, mmu-mir-3113, mmu-mir-425, mmu-mir-302a, mmu-mir-7015, mmu-mir-3569, mmu-mir-290a, mmu-mir-6979, mmu-mir-92a-1, mmu-mir-3088, mmu-mir-6931, mmu-mir-450a-1,
mmu-mir-295, mmu-mir-3087, mmu-mir-1967, mmu-mir-5098, mmu-mir-7231, mmu-mir-17, mmu-mir-19a, mmu-mir-1907, mmu-mir-34c, mmu-mir-6987, mmu-mir-20a, mmu-mir-7a-1, mmu-mir-22, mmu-mir-3572, mmu-mir-9768, mmu-mir-18a, mmu-mir-3067, mmu-mir-3061, mmu-mir-15b, mmu-mir-7082, mmu-mir-322, mmu-mir-693, mmu-mir-207, mmu-mir-7090, mmu-mir-450a-2,
mmu-mir-16-1, mmu-mir-301a, mmu-mir-7036b, mmu-mir-293, mmu-let-7a-2, mmu-mir-302b, mmu-mir-7069, mmu-mir-761, mmu-mir-872, mmu-mir-3547, mmu-mir-7675, mmu-mir-3473e, mmu-mir-291b, mmu-mir-101a, mmu-mir-7036a, mmu-mir-16-2, mmu-mir-302c, mmu-mir-7051, mmu-mir-6976, mmu-mir-2139, mmu-mir-3094, mmu-mir-1198, mmu-mir-34b, mmu-mir-19b-1, mmu-mir-6967-2,
mmu-mir-7006, mmu-mir-351, mmu-mir-466q, mmu-mir-6999, mmu-mir-7116, mmu-mir-294, mmu-mir-292a, mmu-mir-6955
